Transcription factor: MLXIPL (MLX interacting protein like)
Species: Homo sapiens
Database: ChEA3 tissue library, adipose
Content: genes co-expressed with the factor in samples of this tissue

Co-expressed genes (300):
PNPLA2, PLA2G6, SH2B1, TBC1D17, HDAC6, SNRNP70, KIFC2, STPG3, FHIP2B, NEIL1, ZMIZ2, YBX2, CCDC92, LENG8, TNS2, TAF1C, NPEPL1, MZF1, TNK2, PRR14, HSF4, INPP5E, ENGASE, TMEM259, ITGA7,
UCKL1, SDR39U1, MBD6, INF2, PILRB, AC255361.1, KAT2A, SCARF1, LIPE, WASH2P, EXD3, RAB11B, ADCY5, TCF7L1, APBB3, SYVN1, CYB5R3, WASH6P, CENPT, FAM229A, FAM193B, MYO15B, ADGRL1, LIMS2, EGFL8,
NSUN5P1, CDK10, TUBGCP6, NRBP2, LCAT, MAN2C1, PRICKLE4, NISCH, DOCK6, PNPLA7, MED15, NHERF2, PALM, TBCD, MTMR9LP, MATCAP1, ARHGAP33, TRIP10, CPLX1, CCDC154, RNPEPL1, SLC25A35, DGAT1, TINAGL1, TESK1,
PLEKHG5, ATN1, EPHX1, LZTR1, SH3GLB2, CNTFR, INO80E, PIGZ, TMEM74B, RGS11, IGSF8, NOXA1, MAPK11, EHD2, SPSB3, TMEM175, SIN3B, BCAM, AKT2, GLI4, GIGYF1, PLIN5, RHOT2, SH2D3C, CTIF,
LRP5, ALS2CL, PACS2, FADS3, ARHGEF40, LRCH4, MUM1, AC005077.14, VIPR1, PKN3, CIMAP1B, ABCA7, SAP25, SCNN1D, TNFRSF14, LGI4, CYGB, MAP3K11, ADCY4, HDAC10, SH3GL1P3, TEPSIN, TMC6, HECTD3, ZNF76,
PTPRF, TSC2, RXRA, ABCA3, EGFL7, ZNF580, EML3, AKAP8L, SOD3, KANK3, PLA2G4B, HOOK2, TMUB2, DCST2, EXOC3L1, TYK2, DHRS1, NPDC1, CHKB, TRARG1, EPOR, MAP3K6, MAPRE3, PCED1A, NSUN5P2,
RP4-800G7.2, EME2, RNF208, PPIL2, FRS3, GDPD5, RASIP1, HSPA12B, PDK2, VEGFB, ARHGEF1, MYO1C, ZBTB46, EGLN2, AKAP17A, JAG2, CROCC, NXF1, FAM156B, ARRDC1, MYH14, ASPNAT, DAB2IP, BGLAP, WBP2,
AOC3, JMJD7-PLA2G4B, TNFRSF25, RNF207, NOTCH4, ZNF362, NPIPB3, SLC7A10, PC, COQ8A, RP11-274B21.4, USF2, GSTM2, NPIPA1, CDC37, PNKP, AGPAT2, MMP28, RAD9A, ABTB1, RGL2, WFS1, PRKD2, HCG4P11, SEC31B,
ZFTRAF1, CSNK1E, ASIC3, ZNF692, SEMA5B, ACBD4, CDK9, CDK11B, HSPB6, GET4, YJEFN3, GDPD3, SLC2A4RG, ATG4B, ZSCAN18, TAOK2, ANAPC2, PIDD1, PYROXD2, ZNF385A, FBXL6, DGKZ, WASH7P, TMEM143, USHBP1,
HIP1R, TMEM94, LAMA5, DUS1L, RECQL5, GSDMD, MAPK8IP3, FOXP4, GGA3, FBXO44, CRACR2B, PHF1, KIF26A, RP11-274B21.3, NFYC, ZDHHC8, ASCC2, SOX13, ZNF467, IRF3, CRTC2, MED16, QTRT1, MCF2L, ABCA2,
ADM5, SRRT, TBKBP1, SFSWAP, WASH3P, C2CD4C, PHKA2, MADCAM1, CSAD, ROBO4, CRELD1, ARAF, ESAM, RAPGEF3, ZNF358, GJA4, REPIN1, CCS, RBPMS, TUBG2, SAMD10, TMEM198B, ULK1, SYNGR2, SCARB1,
CLK2, BCL6, ANO8, IRX6, GALT, PHYKPL, MINK1, SLC6A8, BAHCC1, PARP10, CALCOCO1, C1QTNF4, PI4KAP2, PRRT4, PPT2, AVPR2, PLXND1, SLC26A10P, BAG6, CAMTA2, MYO7B, ARHGEF17, FBRSL1, TMEM255B, VPS28
